Organism: Homo sapiens
Source: Harmonizome dataset Reactome Pathways 2024
Set type: pathway
Association: protein-pathway associations from curated pathways
Measurement: association by literature curation

Genes (9):
- ACSM1 (acyl-CoA synthetase medium chain family member 1)
- ACSM2A (acyl-CoA synthetase medium chain family member 2A)
- ACSM2B (acyl-CoA synthetase medium chain family member 2B)
- ACSM4 (acyl-CoA synthetase medium chain family member 4)
- ACSM5 (acyl-CoA synthetase medium chain family member 5)
- GLYAT (glycine-N-acyltransferase)
- GLYATL1 (glycine-N-acyltransferase like 1)
- GLYATL2 (glycine-N-acyltransferase like 2)
- GLYATL3 (glycine-N-acyltransferase like 3)

Gene list: Conjugation of carboxylic acids
Link: https://reactome.org/PathwayBrowser/#/R-HSA-159424
